D-alanine transmembrane transport
Sus scrofa, Gene Ontology annotations

The process in which D-alanine, the D-enantiomer of 2-aminopropanoic acid,  is transported across a lipid bilayer, from one side of a membrane to the other by means of some agent such as a transporter or pore.

Identifier: GO:0042941
Parent terms: is a amino acid transmembrane transport; is a alanine transport; is a D-amino acid transport; is a carboxylic acid transmembrane transport
Aspect: biological process
Evidence codes: IBA biological aspect of ancestor

Genes annotated directly (1):
- SLC7A10 (solute carrier family 7 member 10): involved in, IBA
